Murina suilla: curated Gene Ontology annotations
Source: UniProt-GOA
Evidence codes: ISS sequence or structural similarity

mitochondrial inner membrane (cellular component, GO:0005743)
- MT-ND1 (NADH-ubiquinone oxidoreductase chain 1): located in, ISS

NADH dehydrogenase (ubiquinone) activity (molecular function, GO:0008137)
- MT-ND1: enables, ISS

mitochondrial electron transport, NADH to ubiquinone (biological process, GO:0006120)
- MT-ND1: involved in, ISS

mitochondrial respiratory chain complex I assembly (biological process, GO:0032981)
- MT-ND1: involved in, ISS
